N-acetylneuraminate 9-O-acetyltransferase activity
Macaca mulatta, Gene Ontology annotations

Catalysis of the reaction: CMP-N-acetyl-beta-neuraminate + acetyl-CoA = CMP-N-acetyl-9-O-acetyl-beta-neuraminate + CoA.

Identifier: GO:0047186
Synonyms: N-acetylneuraminate 7-O(or 9-O)-acetyltransferase activity
Parent terms: is a O-acetyltransferase activity
Aspect: molecular function
Evidence codes: IBA biological aspect of ancestor; IEA electronic annotation

Genes annotated directly (1):
- CASD1 (CAS1 domain containing 1): enables, IBA; IEA
